Set: G08146BT
Species: Homo sapiens
Database: Enrichr library GlyGen Glycosylated Proteins 2022
Set type: proteins carrying a glycan
Resource: https://www.glygen.org/

Genes (50):
SELENOP, KLK6, PROC, CFH, TLR2, CSN1S1, TNFRSF11B, SERPINA3, CD40LG, TNFSF13, C4A, LGALS3BP, BTN1A1, F7, LPL, CP, APOD, AZGP1, SERPINA1, LUM, JCHAIN, CA6, CD36, PSAP, MFGE8,
LTF, QSOX1, APOH, ITIH4, SPARCL1, THBS1, FST, LRG1, FSHB, TNC, HPX, PIGR, KLK3, MRC1, ADAMDEC1, F11, TF, CHRDL2, CLU, HP, EPO, TGOLN2, VTN, TIMP1, C4B
